Organism: Rattus norvegicus
Source: Gene Ontology annotations
Aspect: biological process
Evidence codes: IEA electronic annotation; ISO sequence orthology

Genes annotated directly (4):
- Tnfaip3 (TNF alpha induced protein 3): involved in, IEA; ISO
- Znrf4 (zinc and ring finger 4): involved in, ISO
- Ptpn22 (protein tyrosine phosphatase, non-receptor type 22): involved in, ISO
- Erbin (erbb2 interacting protein): involved in, IEA; ISO

GO term: negative regulation of nucleotide-binding oligomerization domain containing 2 signaling pathway
Any process that stops, prevents, or reduces the frequency, rate, or extent of the nucleotide-binding oligomerization domain containing 2 (NOD2) pathway.
Identifier: GO:0070433
Synonyms: negative regulation of NOD2 signaling pathway; negative regulation of nucleotide-binding oligomerization domain containing 2 signalling pathway
Parent terms: is a negative regulation of nucleotide-binding domain, leucine rich repeat containing receptor signaling pathway; is a regulation of nucleotide-binding oligomerization domain containing 2 signaling pathway
Regulates: negatively regulates nucleotide-binding oligomerization domain containing 2 signaling pathway
